# replication fork reversal

Organism: Xenopus laevis
Source: Gene Ontology annotations
Aspect: biological process
Evidence codes: ISS sequence or structural similarity

Replication fork processing that involves the unwinding of blocked forks to form four-stranded structures resembling Holliday junctions, which are subsequently resolved.

Genes annotated directly (2):
- carm1.S (coactivator associated arginine methyltransferase 1 S homeolog): acts upstream of or within, ISS
- parp1.L (poly(ADP-ribose) polymerase 1 L homeolog): acts upstream of or within, ISS

Identifier: GO:0071932
Parent terms: is a replication fork processing
